Gene list: High Grade Cervical Intraepithelial Neoplasia
Species: Homo sapiens
Database: Harmonizome dataset DisGeNET Gene-Disease Associations
Link: https://www.disgenet.org/browser/0/1/0/C1334011
Set type: disease
Association: gene-disease associations curated from genetic association studies
Measurement: genetic association by data aggregation from genome-wide association and other genetic association studies

Genes (45):
HLA-DQB1, HLA-DQB2, PRPF38B, FHIT, GNAO1, TGFB1, MAL, SLC6A2, MMP11, IL1A, ATP13A3, ITGAX, NET1, HLA-G, TP53, STS, MYC, CCNA1, HLA-DRB1, AR, DAPK1, SOD2, RBM45, HRAS, MMP14,
GATA3, TP63, VEGFA, MKI67, PYCARD, IL1B, EPB41L3, TAFA4, TSPAN1, PTEN, NME1, MMP2, MIB1, RUBCNL, SLC6A5, PDXP, IFNG, HSPA4, CDKN2A, NCR2
